Set: EW-7
Species: Homo sapiens
Database: Enrichr library DepMap WG CRISPR Screens Sanger CellLines 2019
Set type: genes whose CRISPR knockout reduces the fitness of a cancer cell line
Resource: https://depmap.org/

Genes (639):
NSMCE3, NDUFB2, KCNMB4, ANKRD49, BRD7, SETDB1, LCMT1, MED1, RMI1, CHTF8, PRDM10, XRCC2, KCNC1, PINX1, USP1, COX7C, RP9, MRPL50, ESCO2, CRIPTO, H2AB3, DHPS, WDR55, MRPL41, NOL11,
CD8B, MBTPS2, TRAIP, DNAAF10, ACTR8, COQ4, THG1L, DAP, H2BC21, IDI1, MRPL10, RTTN, PRAMEF1, TOMM20, RSRC2, EXOC1, ISCA1, KIF20A, FAM25A, TLK2, LRPPRC, DNAJC19, THAP12, CMC1, COG3,
COG7, HPF1, KRTAP12-4, BTBD7, BRAP, EIF4G1, NUDCD3, PPIL1, CTU1, ZC3H13, MRPL32, NDUFB7, ACLY, DDX51, CCDC181, CMTR1, PIK3CA, RNF11, SARS2, MCPH1, VPS13D, FANCI, ISG15, TELO2, MRPS5,
LRRC37A3, GET1, HIGD2A, GAR1, MPHOSPH6, MYL12A, KDM1A, MED29, DPAGT1, ZNF593, SLC25A38, NMT1, POC1A, NDUFA8, COX4I1, UQCRC2, ZNF212, NDUFA5, SLC25A5, GTF3C4, ZWILCH, IRF2, GFM1, SASS6, RANBP1,
AIRIM, PFDN5, IER3IP1, WAC, TTF2, BRAT1, BTF3, LGSN, RDM1, TSEN34, ATP5PB, PPP4R2, DET1, NFYB, AGAP6, NOLC1, VPS36, SVBP, PRP4K, VDAC2, RANBP3, RPAIN, TUBB2B, INHBE, MORF4L1,
WDR74, GBP5, KIDINS220, ORC2, RFC1, USP36, CCNB1, EDF1, DEFB103A, SRPRB, TWNK, RBM48, BTAF1, SRP72, PDE12, MDM2, NASP, NDUFC1, RAD51D, ATP5PF, YARS2, IGLON5, TTC14, XRCC4, NSMCE4A,
PHF12, RTRAF, NSMCE1, RUMY4, INS, KRT86, PAPOLA, SLIRP, KTI12, LOC101059918, CCDC86, YY1, MRPL37, TUBB8, YWHAZ, RNF40, MRPS2, GLRX5, GTF2IRD2B, E4F1, NDUFV1, NIT2, TAF5, DDX11, CXCL2,
DDX55, BRD2, NDUFB8, UBE2N, SNRPC, SPANXD, RGP1, DNAJB6, PTPMT1, NFRKB, ATP5F1C, EP400, MCTS1, TSEN54, F8A3, TSLIG3B, PTMS, CDH11, OSBP, NDUFA6, SFSWAP, HSPD1, NDUFS5, ZNF574, PIGY,
SLF2, GPHRA, FCER1A, VMA21, AK4, PPP4R3A, H2BC5, NDUFA11, TAF13, UQCRC1, H4C9, MTRF1L, ADAT3, H2BC17, ZMAT2, HSCB, USP18, MRPS34, BAK1, VMA12, CKS2, XRCC3, NDUFB1, HSPA14, OIP5,
GABPB1, ZFC3H1, COG5, PPM1D, EMC1, SSBP1, ZEB2, BAZ1B, ADAR, DYNLL1, PGK1, POU5F1, FECH, MRPS33, NDUFC2, KCNJ9, MANBAL, NDUFA10, KAT5, NDUFAF1, TDP2, SLX4, PIAS4, SUMO2, EAPP,
EDC4, PSMG2, H2AC11, TRIM8, MRPL55, H2AC7, MRPL46, DPF2, DDX1, RNASEK, UCHL5, ORC5, SUPT4H1, H3C8, H2AB1, TRIM49, DSCC1, XPOT, NDC1, ATP5PD, FLI1, LGALS9, NDUFB4, MRPL3, CYCS,
USP8, APEX2, PPIE, DHX33, POT1, PTBP1, UBA3, RGPD1, UROD, SURF6, DROSHA, MRPS16, CAPRIN1, EIF3H, FXN, CHMP5, ALG13, PLAC9, IDH3A, TAF2, MED19, CTU2, CDK4, MRPL16, MARS2,
MRPL35, TAMM41, YPEL5, SNRNP48, BUD13, VPS37A, DDA1, ZNF705D, TIMM23, VCF2, NAE1, NDUFA13, MTFMT, MRPS22, EEF2KMT, JTB, HBS1L, FNTB, TBL1XR1, MAU2, YTHDF2, RRP36, MBTPS1, RAD51B, MRPL42,
ZNF236, COG4, EEF1G, ZNHIT3, MRPL38, MSTO1, LIG1, MRPS31, HIRA, GLMN, METTL15, NDUFS7, TYMS, SCYL1, POLR1G, INTS12, DNAJC9, MT1H, COIL, OLA1, SEC63, KRTAP19-6, XPR1, BRCA1, LAGE3,
NDUFS8, TUBE1, NUMA1, EMC3, MAGEA9B, RNF4, LCE3D, MRPL45, FANCB, CDK12, USP7, XRN1, SMARCA4, LSM10, EEF1AKMT3, MRPL21, NDUFAF4, H3-5, NCKAP5L, UNC50, NDUFS2, BRPF1, RFWD3, IST1, METTL3,
MICOS10, TAX1BP3, PDCD5, RTCB, MRPL57, PFN1, UQCRQ, COG1, FAAP24, PGS1, YWHAE, SHQ1, HDIP1, FANCF, UBE4B, TIMM22, DICER1, CMTR2, ISCA2, MBTD1, GTF3C3, MPHOSPH8, DIS3, NDUFB5, EMC7,
SMS, NELFE, MT1B, DPY30, METAP1, MOCS3, TMEM167A, GNB1L, TPI1, NSMCE2, MMS19, PSMG1, DHX30, FRG2C, HNRNPM, H2BC12, PTMA, RNF103-CHMP3, PIK3C3, NR2C2AP, TFB2M, PRPF39, MRPL43, DPCD, POLR1E,
MRPS12, MED8, PPHLN1, MEPE, GTF2H3, GTF3C5, INO80B, REV3L, SLC39A10, STAMBP, BPTF, COG6, MRPL44, LSM14A, TSEN2, RPS19BP1, DIS3L2, NDOR1, DOHH, PTCD3, UBA6, CXADR, DPM2, KRT81, DCP2,
RNF216, SSBP3, COP1, MRPL11, ATP5PO, TRMT6, ELP2, TIPRL, RWDD4, NDUFA3, NAA30, MRPL17, TRAPPC13, FUBP1, MAGOHB, RNF168, TUBG2, CCDC12, CWF19L2, FAR2, MRPL47, TRIM37, NKAIN2, MRPS25, HSP90AB1,
RIF1, KMT2D, RPUSD4, URM1, BLTP2, SETD2, BRCA2, TOX4, MIX23, NOP9, MRGBP, WBP4, ZNF622, RTEL1, SGF29, CMC2, ZNF285, PTP4A1, USE1, MRPL4, CENPQ, CIP2A, MTIF2, GOLT1B, POLR2M,
IMMT, RPRD1B, RIC1, NDUFS3, NRDC, TIMCC, SPRR2G, NAA25, WDR73, TRA2B, TMSB15A, MRPL24, MRPL23, BIRC2, PRB1, VPS54, PDCD2, NDUFB10, MRPS27, LGALS9C, WDR48, GPX4, DDI2, CCDC144NL, SRSF6,
H2BC26, CFLAR, TEDC1, UBC, RPL22L1, SRP14, QRSL1, MRPL48, H3C4, KNTC1, ELP5, RBSN, FANCL, STAG2, NIPBL, VTI1B, KRTAP5-3, TFDP1, ZNHIT6, VPS53, NOC4L, GET3, PRRC2A, IFNA21, PPP2CA,
UTP23, PDSS1, ARFRP1, H2AC12, ANLN, ZNF710, FANCC, THRSP, FANCM, SLC25A26, SART1, NHLRC2, COG8, FAM185A, VMA22, JMJD6, FANCA, METTL5, PI4KA, ARPC3, PRAC1, ZC3H18, PTPA, HUS1, FMC1-LUC7L2,
SFR1, KRABD4, ACTB, ATP5MC2, FAM86C1P, CASTOR3P, SAFB, HAPSTR1, CHORDC1, XAGE3, PYURF, NACA, BARD1, LENG1, CRLS1, TFAM, BAP1, RAD9A, VRK1, ELOA, NBAS, MDM4, GET4, WDR7, SUB1,
UBE2T, MED26, FANCD2, ATP5F1B, UQCRH, MRPL28, TTC4, EIF4E2, C8orf33, NDUFA9, ANKRD11, KRTAP5-8, TMEM126B, NDUFS1, VCX, PNISR, SUGT1, STX5, GLRX3, TRMT10C, LCE2B, H2AC25, PTAR1, C19orf53, TAF8,
VCX2, ELOF1, NT5DC1, RARS2, DCLRE1B, YIPF5, RPN2, TPRKB, DRAP1, RBM28, PAF1, GAPDH, NELFA, GAGE12H
